Organism: Homo sapiens
Source: MSigDB 2026.2.Hs, GO biological process

Members (60):
ACHE, ADCY8, ADIPOQ, ADNP, ADORA1, AGER, APP, ARC, ARF1, ATAD1, BCHE, CALM1, CBLN1, CD38, CNR2, COLQ, CTNNB1, DLG4, DRD2, DRD3, FMR1, GABBR1, GABRA4, GABRB1, GABRB2,
GABRB3, GABRG2, GNAI2, GRID2, GRIK2, GRIK3, GRM5, HSPG2, HTR2A, IL1B, IQSEC2, KCNB1, KCNQ4, LILRB2, LRRC7, MAPT, MDGA1, MDGA2, NPY5R, PENK, PICK1, PLK2, PMCH, PMCHL2, PRKN,
PRRT1, PTEN, SHANK2, SHANK3, SLC24A1, SLC24A2, SLC6A4, SORCS2, STAU2, STXBP1

Set: GOBP_NEGATIVE_REGULATION_OF_SYNAPTIC_TRANSMISSION
negative regulation of synaptic transmission
Exact source: GO:0050805
